# positive regulation of peptidyl-tyrosine phosphorylation

Organism: Mus musculus
Source: Gene Ontology annotations
Aspect: biological process
Evidence codes: IDA direct assay; IGI genetic interaction; IMP mutant phenotype; ISO sequence orthology; ISS sequence or structural similarity

Any process that activates or increases the frequency, rate or extent of the phosphorylation of peptidyl-tyrosine.

Genes annotated directly (41):
- Htr2a (5-hydroxytryptamine (serotonin) receptor 2A): acts upstream of or within, IMP (positively regulates peptidyl-tyrosine phosphorylation) PMID:17720578
- Tspan9 (tetraspanin 9): acts upstream of or within, IMP PMID:28032533; IMP (has input Lat) PMID:28032533
- Rictor (RPTOR independent companion of MTOR, complex 2): acts upstream of or within, IMP PMID:15467718
- Tnfrsf14 (tumor necrosis factor receptor superfamily, member 14 (herpesvirus entry mediator)): acts upstream of or within, IDA PMID:15568026
- Kitl (kit ligand): acts upstream of or within, IDA (positively regulates peptidyl-tyrosine phosphorylation) PMID:10872802
- Cd4 (CD4 antigen): acts upstream of or within, IDA (positively regulates peptidyl-tyrosine phosphorylation) PMID:9208839
- Ins2 (insulin II): acts upstream of or within, IDA (has input Irs2) PMID:23775122
- Lif (leukemia inhibitory factor): acts upstream of or within, ISO
- Ighe (Immunoglobulin heavy constant epsilon): acts upstream of or within, IDA (positively regulates peptidyl-tyrosine phosphorylation) PMID:9000133
- Il6 (interleukin 6): acts upstream of or within, ISO
- Sh2d1b1 (SH2 domain containing 1B1): acts upstream of or within, IDA (positively regulates peptidyl-tyrosine phosphorylation) PMID:16425036
- Angpt1 (angiopoietin 1): acts upstream of or within, IDA PMID:19409199; IDA PMID:8980223 | involved in, ISO
- Mtor (mechanistic target of rapamycin kinase): acts upstream of or within, IMP PMID:15467718
- Cd24a (CD24a antigen): acts upstream of or within, IDA (positively regulates peptidyl-tyrosine phosphorylation) PMID:10601245; IDA (positively regulates peptidyl-tyrosine phosphorylation) PMID:9177270
- Nod2 (nucleotide-binding oligomerization domain containing 2): acts upstream of or within, IMP (positively regulates peptidyl-tyrosine phosphorylation) PMID:15692051
- Yes1 (YES proto-oncogene 1, Src family tyrosine kinase): acts upstream of or within, IDA PMID:21385842
- Il11 (interleukin 11): acts upstream of or within, ISO
- Areg (amphiregulin): acts upstream of or within, IDA PMID:8702723
- Syk (spleen tyrosine kinase): acts upstream of or within, IMP (positively regulates peptidyl-tyrosine phosphorylation) PMID:9000133
- Il4 (interleukin 4): acts upstream of or within, IDA (positively regulates peptidyl-tyrosine phosphorylation) PMID:8022486
- Hbegf (heparin-binding EGF-like growth factor): acts upstream of or within, IDA PMID:8702723
- Osm (oncostatin M): acts upstream of or within, IDA PMID:24129709; ISO
- Cd3e (CD3 antigen, epsilon polypeptide): acts upstream of or within, IDA (positively regulates peptidyl-tyrosine phosphorylation) PMID:10485657
- Tgfa (transforming growth factor alpha): acts upstream of or within, IDA PMID:8702723
- Nrg1 (neuregulin 1): acts upstream of or within, IDA (has input Erbb2; has output PR:000044845) PMID:21186272; IDA (has input Egfr; has output PR:000044844) PMID:21186272; IDA (has input Erbb4; has output PR:000044846) PMID:21186272; IDA PMID:8702723 | involved in, ISO
- Mlst8 (MTOR associated protein, LST8 homolog (S. cerevisiae)): acts upstream of or within, IMP PMID:15467718
- Clec7a (C-type lectin domain family 7, member a): involved in, IDA PMID:27288407
- Plpp3 (phospholipid phosphatase 3): acts upstream of or within, IDA PMID:16099422
- Fgfr3 (fibroblast growth factor receptor 3): acts upstream of or within, IDA (positively regulates peptidyl-tyrosine phosphorylation) PMID:14699054
- Src (src proto-oncogene, non-receptor tyrosine kinase): acts upstream of or within, IGI with Ctnnd1 (has input Ctnnd1) PMID:17344476 | involved in, ISO
- Vegfc (vascular endothelial growth factor C): acts upstream of or within, IDA PMID:20415667
- Il15 (interleukin 15): involved in, ISS; ISO
- Ighm (immunoglobulin heavy constant mu): acts upstream of or within, IDA PMID:1373499; IDA (positively regulates peptidyl-tyrosine phosphorylation) PMID:7499277; IDA PMID:8626447; IDA (positively regulates peptidyl-tyrosine phosphorylation) PMID:9254656
- Sh2d1b2 (SH2 domain containing 1B2): acts upstream of or within, IDA (positively regulates peptidyl-tyrosine phosphorylation) PMID:16425036
- Egf (epidermal growth factor): acts upstream of or within, IDA (has input Erbb2) PMID:21186272; IDA (has input Egfr) PMID:21186272; IDA (has input Erbb4) PMID:21186272
- Fgf8 (fibroblast growth factor 8): acts upstream of or within, IMP PMID:16399079
- Vegfa (vascular endothelial growth factor A): acts upstream of or within, IDA (positively regulates peptidyl-tyrosine phosphorylation) PMID:18772315 | involved in, ISO
- Il3 (interleukin 3): acts upstream of or within, IDA (positively regulates peptidyl-tyrosine phosphorylation) PMID:10872802; IDA PMID:7519779
- Fcer1a (Fc receptor, IgE, high affinity I, alpha polypeptide): acts upstream of or within, IDA PMID:7506729; IDA (positively regulates peptidyl-tyrosine phosphorylation) PMID:9000133
- Lrrk1 (leucine-rich repeat kinase 1): acts upstream of or within, IMP (occurs in osteoclast; positively regulates peptidyl-tyrosine phosphorylation) PMID:23526378
- Il5 (interleukin 5): acts upstream of or within, IDA (positively regulates peptidyl-tyrosine phosphorylation) PMID:10872802

Genes annotated directly: involved in, ISO (23):
- Ptprz1 (protein tyrosine phosphatase receptor type Z, polypeptide 1)
- Ripk2 (receptor (TNFRSF)-interacting serine-threonine kinase 2)
- Cspg4 (chondroitin sulfate proteoglycan 4)
- Adipoq (adiponectin, C1Q and collagen domain containing)
- Fgf10 (fibroblast growth factor 10)
- Cck (cholecystokinin)
- Cd80 (CD80 antigen)
- Arhgef2 (Rho/Rac guanine nucleotide exchange factor 2)
- Fgf7 (fibroblast growth factor 7)
- Vegfb (vascular endothelial growth factor B)
- Bank1 (B cell scaffold protein with ankyrin repeats 1)
- Musk (muscle, skeletal, receptor tyrosine kinase)
- Tnk2 (tyrosine kinase, non-receptor, 2)
- Cntn1 (contactin 1)
- Ehd4 (EH-domain containing 4)
- Pdgfra (platelet derived growth factor receptor, alpha polypeptide)
- Thbs4 (thrombospondin 4)
- Angpt4 (angiopoietin 4)
- Icam1 (intercellular adhesion molecule 1)
- Itgb1 (integrin beta 1 (fibronectin receptor beta))
- Tlr4 (toll-like receptor 4)
- Arrb2 (arrestin, beta 2)
- Adnp (activity-dependent neuroprotective protein)

Further genes annotated to more specific terms (42):
Dok7, Abi3, Il4ra, Arl2bp, Cntf, Tnfsf18, Ctnnd1, Cass4, Parp14, Jak2, Hes1, Il2, Wnt3a, Il21, Abi1, Il12a, Il13, Il18, Tnfrsf18, Parp9, Dvl2, Ctf1, Srcin1, Unc119, Lilra5,
Iqgap1, Pecam1, Nedd9, Abi2, Pibf1, Ifng, Reln, Hpx, Kit, Csf1r, Isl1, Hsph1, Erbb4, Lck, Il13ra1, Fyn, Il31ra

Identifier: GO:0050731
Synonyms: up regulation of peptidyl-tyrosine phosphorylation; up-regulation of peptidyl-tyrosine phosphorylation; upregulation of peptidyl-tyrosine phosphorylation
Parent terms: is a positive regulation of protein phosphorylation; is a regulation of peptidyl-tyrosine phosphorylation
Regulates: positively regulates peptidyl-tyrosine phosphorylation
Child terms with annotated genes: positive regulation of tyrosine phosphorylation of STAT protein (30); positive regulation of protein tyrosine kinase activity (15); positive regulation of peptidyl-tyrosine autophosphorylation (3)
